AMP transport
Sus scrofa, Gene Ontology annotations

The directed movement of AMP, adenosine monophosphate, into, out of or within a cell, or between cells, by means of some agent such as a transporter or pore.

Identifier: GO:0080121
Synonyms: adenosine monophosphate transport
Parent terms: is a purine ribonucleotide transport; is a adenine nucleotide transport
Aspect: biological process
Evidence codes: IEA electronic annotation

Genes annotated directly (2):
- SLC25A17 (solute carrier family 25 member 17): involved in, IEA
- SLC25A42 (solute carrier family 25 member 42): involved in, IEA
